Organism: Sus scrofa
Source: Gene Ontology annotations
Aspect: biological process
Evidence codes: IEA electronic annotation

Genes annotated directly (1):
- MESP1 (mesoderm posterior bHLH transcription factor 1): involved in, IEA

GO term: sinus venosus morphogenesis
The process in which the sinus venosus is generated and organized. The sinus venosus is a heart chamber attached to the atrium on the venous side of the embryonic heart.
Identifier: GO:0003236
Parent terms: is a cardiac chamber morphogenesis; part of sinus venosus development
